GO term: entrainment of circadian clock by photoperiod
Species: Saccharomyces cerevisiae S288C
Database: Gene Ontology annotations
Description: The synchronization of a circadian rhythm to photoperiod, the intermittent cycle of light (day) and dark (night).
Identifier: GO:0043153
Synonyms: photoentrainment of circadian clock
Parent terms: is a photoperiodism; is a entrainment of circadian clock
Aspect: biological process
Evidence codes: IBA biological aspect of ancestor

Genes annotated directly (1):
- PHR1 (deoxyribodipyrimidine photo-lyase PHR1): involved in, IBA
